MEF2D (myocyte enhancer factor 2D)
Homo sapiens, ChEA3 tissue library, other lower GI

Content: genes co-expressed with the factor in samples of this tissue

Co-expressed genes (300):
PIP5K1C, BCL9L, ABL1, COL6A1, TFE3, ULK1, NCOR2, CTIF, DVL3, ZBTB4, ZMIZ1, CAVIN1, SLC12A4, ATN1, PBXIP1, ADGRA2, MTSS2, TEAD3, KDM6B, LAMP1, CACNA1H, TRIM8, GNA12, MFAP4, COL6A2,
PHF1, RAB7A, SKI, MMP2, NDST1, ARHGAP23, SETD1B, ZYX, TP53I11, COL5A1, MEGF8, SNX33, MMP14, MAP7D1, TGFB1, CRTAP, CIC, MLLT1, TNS1, MRC2, SH3PXD2A, RUSC2, CLPTM1, EHD2, PKD1,
MYADM, SZRD1, MAP4, ZFAND3, DAG1, SRF, AGPAT1, ABCA2, POFUT2, SLC9A1, RAI1, IGFBP4, PLXNA1, TTYH3, CIZ1, STK40, PXDN, PPP1R18, LRP1, ARHGEF17, LDB1, WIZ, ANKRD52, TOM1L2, HCFC1,
ECE1, RHOB, HSPB6, ATP8B2, ZDHHC8, DAB2IP, FKBP10, SELENON, KLHL29, SH2B2, AFAP1, LTBP3, RAPGEF1, PRRC2A, GJD3, GLIS2, FAM219A, TP53INP2, TIMP2, QRICH1, MYL9, EPAS1, PFN1, ACTN1, SDF4,
EPB41L1, COLGALT1, SSC5D, CRTC3, TEX261, MAN2B1, SHC1, SF3A1, PLXNB3, ZC3H7B, CSF1, SUPT6H, MXRA8, ATXN2L, CALCOCO1, FBLN5, MXRA7, GPSM1, KCTD10, PPP1R12C, PTGFRN, ZNF777, UBAP1, CYB5R3, UBAP2L,
PIEZO1, NLGN2, FGFR1, TBC1D20, CSRP1, CNOT12, SEC16A, KANK2, MIDEAS, LOXL2, TRAM2, AEBP1, SQSTM1, ZFP36L1, PLXNB2, LAMB2, CACNA1C, PLPPR2, EVI5L, LDLR, SLC35B2, ADAMTS2, STXBP1, KHSRP, SDC3,
CNTNAP1, CLSTN1, SLC16A2, POM121, CUX1, DOCK6, TPP1, SLC1A5, FADS2, WWC3, FILIP1L, GORASP2, RP11-958N24.1, RAVER1, RAB35, RIPPLY1, PLBD2, GLI2, ADD1, SEC61A1, SLC39A13, LASP1, RASA3, PLEC, FBRS,
PDGFRB, MEIS3P2, SRCAP, TMEM214, EPHB4, TM9SF4, GANAB, TNRC18, FBXO10, RUSF1, HCN2, CH17-431G21.1, TEKTIP1, ALKBH5, ACLY, GIPC3, CITED2, GNB1, MYH9, AC000078.5, ABHD4, VCL, DKK3, THBS2, IP6K1,
TSC22D4, FBXL7, ZDHHC7, CLIP2, NFIX, PCNX3, SBF1, ERGIC1, ANGPTL2, COL4A2, UBE2Z, RAB5B, MAU2, QSOX1, MAFG, DBN1, ADAM33, PKD1P1, MTCL2, SLC41A1, PLAT, TSSK5P, TGFBI, HS3ST3A1, GBF1,
MYO9B, TLR9, FYCO1, LLGL1, TMEM94, MAPKAPK2, RCN3, ELF4, SMTN, EEIG1, ATF4, CD99L2, POLR2A, GRINA, RNF44, HDAC4, ARHGEF2, NPAS4, TPD52L2, DIP2C, BGN, RP11-45M22.4, TMEM184B, NBL1, UBE2R2,
POM121C, TBC1D2B, JDP2, EMILIN1, COTL1, PSAP, CSNK1G2, KMT2D, CBX7, SPARC, MAST2, ARF3, NYAP1, CYP2F2P, CDKN1A, RIN3, LRP10, EVC, AXL, AGRN, NCSTN, SRPRA, SH3PXD2B, AP2M1, AC009336.19,
STRN4, VAX2, PTPRS, VEGFA, IDUA, RHOA, PPARD, FHL2, RAB11FIP5, PHF2, IQSEC1, TSNARE1, ERF, PIK3R2, NRROS, PXN, SCAP, GPR17, RP11-577H5.5, MPZL1, HSD17B1P1, RBPMS, HTRA1, PI4KA, RP11-64B16.2
